Organism: Homo sapiens
Source: miEAA, NPInter mature

microRNAs (7):
hsa-miR-154-3p, hsa-miR-300, hsa-miR-339-5p, hsa-miR-381-3p, hsa-miR-485-3p, hsa-miR-539-3p, hsa-miR-744-3p

microRNA set: POLR2H
